# ZNF345 (zinc finger protein 345)

Organism: Homo sapiens
Source: ChEA3 tissue library, prostate
Content: genes co-expressed with the factor in samples of this tissue

Co-expressed genes (300):
ZNF154, POLR1HASP, HLA-L, RP11-726G1.1, TPTEP1, WHAMMP3, BMS1P1, ZNF383, DET1, RP11-308D16.2, SIGLEC10, FAM153B, CCDC180, GTF2IP7, SBF2, TSPAN10, FAM153CP, SLC71A3P, LINC00680, RP11-252A24.2, CHFR, ZNF891, CECR7, ABCA9, ZNF19,
PPP2R2B, LRRC37BP1, ZNF280D, ZNF529, SUZ12P1, RRN3P1, SCIMP, PDXDC2P, TPTE2P2, TEX9, RP11-9J18.1, ABRAXAS1, UBE2Q2P2, ZNF470, CTD-2554C21.2, SUGT1, C2orf92, ZNF519, UHRF2P1, DISC1, USP49, CHST12, AC156455.2, CAPS2, NPAP1,
LRP2BP, TPH2, ZNF493, RP3-449O17.1, XKR4, MACROD2, ZNF773, CACNB2, NOTCH2NLA, ERVW-1, UBE2Q2P1, KIAA2012, SPDYE1, C12orf76, TIAM2, ALG1L2, ACOT11, CTD-2311M21.2, CCDC32, ZFP14, SMG1P7, RP11-646I6.3, ALG11, TAOK1, DNM1P51,
PARGP1, HAPSTR1, CA5B, B4GALNT2, KCNJ13, WTIP, FAM221A, AL023806.1, IGFL4, ZNF382, AKR1B15, RP11-153M7.3, OR2A9P, TTBK2, ZNF611, RP11-568K15.1, ZNF417, ZNF670-ZNF695, SYNE3, ZNF549, ZNF333, KLRD1, DPY19L2P2, IL21R, DTWD1,
DCDC1, RP11-10O17.1, DYNAP, CCDC148, OLA1P3, MAGI2, ZNF793, ZNF774, PLA2R1, ATXN3, C4BPB, CTD-2245F17.3, FER1L5, SEPTIN7P2, KLHL6, CDH8, RP5-1063M23.3, NBPF9, EPC1, FBXO24, HSD17B2, ZNF518A, DIP2C-AS1, MTO1, EPB41L4A,
FGF13, GADL1, CCDC125, SMIM8, AC002429.5, ZNF506, ANKRD20A5P, HELB, SLFN12L, MRPS31P5, AMZ1, FRRS1L, AC007326.1, RP11-586D19.1, GALR1, ANKLE1, KYNU, IFT38, PMM2, TIMM23B, CCDC30, ZC3H12B, DNAL1, ACSM2A, LRRC37B,
CYB5R4, BMS1P2, RP11-226E21.4, PIGL, AC006116.20, EFHC1, SLC27A5, SLC14A2, CCDC171, PLGLB1, RP11-504P24.3, CCPG1, CARINH, RP11-307A17.2, CDKL5, BEAN1, NOPCHAP1, ASPA, FAM241A, ZNF442, FAM47E, CATSPER2, SPDYE5, LRCH3, SLC22A25,
AMN1, RPAP2, ZNF347, SPEF2, ZNF445, ZNF283, NIBAN3, TAC4, PCDHA4, RP11-174O3.3, CLN5, CCDC122, RP11-33B1.1, SSTR2, STK33, LASP1NB, RP11-849H4.2, ZNF790, PDPK2P, ZC3H6, ZNF586, RP11-455G16.1, LRRC37A3, RP11-295P9.13, SLC35E3,
LINC02898, FSIP2, SMAD2, KCNE4, SLC44A3-AS1, PDXDC1, CC2D2B, EIF4ENIF1, RP13-726E6.2, APOL4, MTRFR, TTC7B, MYORG, ABCA6, BCLAF3, TCAF2, POU5F2, CFLAR, ZNF26, HMBOX1, NPIPB4, DMAC2L, RP11-15B24.5, HLA-DQA1, ZNF562,
MBD5, L3MBTL1, TPCN2, RSKR, SMIM31, ZSCAN30, PLEKHA5, CHP2, ZNF571, ELMO1, GTF2IP12, CFAP70, ZNF667, DLEU1, ODF2L, RYR3, SMG1P1, CYB5R5, RP11-551L14.4, AC024560.3, FRK, KALRN, MIPOL1, GSG1, NEDD4,
ZNF839P1, RBMS3, WHAMMP2, TUNAR, NBPF12, ADRA1A, GOLGA8R, BAZ2B, C8orf34, HYCC2, PAPPA, CDH6, TOGARAM2, ZNF431, ZNF785, ZNF37BP, INO80C, ZNF814, FOXN3, ADGRE2, KIR3DX1, TMEM45A, ZNF200, ALPK1, CH17-472G23.2,
ADAM32, HTN1, ZNF233, AKAP13, KLF8, TMC3, WDPCP, SPN, PXYLP1, RORA, FAM227A, AF011889.5, AC008072.1, RASGEF1B, MLYCD, BMS1P17, RP11-124L9.2, RP11-848P1.9, SCART1, ADCY2, ZC3H11D, PRICKLE2, HTN3, EYS, ZNF268
